microRNA set: transport along microtubule (GO:0010970)
Species: Mus musculus
Database: miEAA, GO Annotations indirect mature

microRNAs (12):
- mmu-miR-297a-5p
- mmu-miR-466o-3p
- mmu-let-7b-5p
- mmu-miR-3082-5p
- mmu-miR-324-3p
- mmu-miR-466m-3p
- mmu-miR-15a-5p
- mmu-miR-758-3p
- mmu-miR-149-5p
- mmu-miR-223-3p
- mmu-miR-7b-5p
- mmu-miR-706
